Organism: Rattus norvegicus
Source: Rat Genome Database disease ontology annotations
Evidence codes: IMP mutant phenotype; ISO sequence orthology

Genes annotated directly (5):
- Gjb2 (gap junction protein, beta 2): ISO from CTD PMID:16172043
- Il6 (interleukin 6): susceptibility, ISO PMID:22503230
- Tlr2 (toll-like receptor 2): ISO PMID:17875630; ISO PMID:18398706; ISO from CTD PMID:23661603 | treatment, IMP PMID:21647173
- Tlr4 (toll-like receptor 4): ISO PMID:18398706; ISO PMID:19074808; ISO PMID:19875664; 1 more
- Vip (vasoactive intestinal peptide): ISO PMID:21666233

Further genes annotated to more specific terms (63):
- Adss1 (adenylosuccinate synthase 1)
- Afg3l2 (AFG3 like matrix AAA peptidase subunit 2)
- Agt (angiotensinogen)
- Agtr1a (angiotensin II receptor, type 1a)
- Ap1b1 (adaptor related protein complex 1 subunit beta 1)
- Apoe (apolipoprotein E)
- Atm (ATM serine/threonine kinase)
- Ccl2 (C-C motif chemokine ligand 2)
- Ccl20 (C-C motif chemokine ligand 20)
- Ccr2 (C-C motif chemokine receptor 2)
- Ccr3 (C-C motif chemokine receptor 3)
- Ccr5 (C-C motif chemokine receptor 5)
- Ccr6 (C-C motif chemokine receptor 6)
- Cd274 (CD274 molecule)
- Cd36 (CD36 molecule)
- Cebpb (CCAAT/enhancer binding protein beta)
- Clec7a (C-type lectin domain containing 7A)
- Crlf2 (cytokine receptor-like factor 2)
- Cx3cr1 (C-X3-C motif chemokine receptor 1)
- Cxcr3 (C-X-C motif chemokine receptor 3)
- Ddr2 (discoidin domain receptor tyrosine kinase 2)
- Eif2ak2 (eukaryotic translation initiation factor 2-alpha kinase 2)
- Fas (Fas cell surface death receptor)
- Fgf2 (fibroblast growth factor 2)
- Flt1 (Fms related receptor tyrosine kinase 1)
- Icam1 (intercellular adhesion molecule 1)
- Ifnb1 (interferon beta 1)
- Ifng (interferon gamma)
- Il10 (interleukin 10)
- Il17a (interleukin 17A)
- Il18 (interleukin 18)
- Il1b (interleukin 1 beta)
- Il1r1 (interleukin 1 receptor type 1)
- Il1rn (interleukin 1 receptor antagonist)
- Il21 (interleukin 21)
- Il23a (interleukin 23 subunit alpha)
- Itgav (integrin subunit alpha V)
- Kdr (kinase insert domain receptor)
- Ly96 (lymphocyte antigen 96)
- Mmp9 (matrix metallopeptidase 9)
- Muc16 (mucin 16, cell surface associated)
- Muc4 (mucin 4, cell surface associated)
- Muc5ac (mucin 5AC, oligomeric mucus/gel-forming)
- Myd88 (MYD88, innate immune signal transduction adaptor)
- Ngf (nerve growth factor)
- Nlrp3 (NLR family, pyrin domain containing 3)
- Nrtn (neurturin)
- Pax6 (paired box 6)
- Pecam1 (platelet and endothelial cell adhesion molecule 1)
- Pparg (peroxisome proliferator-activated receptor gamma)
- Rnasel (ribonuclease L)
- Sack1h (scaffolding CK1 anchoring protein H)
- Scn8a (sodium voltage-gated channel alpha subunit 8)
- Serpinf1 (serpin family F member 1)
- Stat4 (signal transducer and activator of transcription 4)
- Tlr5 (toll-like receptor 5)
- Tlr9 (toll-like receptor 9)
- Tnf (tumor necrosis factor)
- Tnfaip6 (TNF alpha induced protein 6)
- Trem1 (triggering receptor expressed on myeloid cells 1)
- Tslp (thymic stromal lymphopoietin)
- Ugp2 (UDP-glucose pyrophosphorylase 2)
- Vegfa (vascular endothelial growth factor A)

Disease: keratitis
A corneal disease that is characterized by inflammation of the cornea.
Identifier: DOID:4677
Synonyms: keratitides
Parent terms: is a corneal disease
Child terms with annotated genes: herpes simplex virus keratitis (23); autosomal dominant keratitis (2); corneal neovascularization (21); superficial keratitis (1); corneal ulcer (5); Acanthamoeba Keratitis (1); Bacterial Keratitis (15); Fungal Keratitis (5); Keratitis-Ichthyosis-Deafness Syndrome (2); Keratitis Fugax Hereditaria (1); keratoconjunctivitis (14)
